Organism: Homo sapiens
Source: DoRothEA, low-confidence levels D and E
Confidence scale: A (highest, curated) to E (lowest, predicted from motifs or co-expression)

Confidence D, negative mode of regulation (4):
PRG2, MYC, SPI1, GATA1

Confidence D, positive mode of regulation (11):
- ALOX5AP (arachidonate 5-lipoxygenase activating protein)
- APOB (apolipoprotein B)
- CTSG (cathepsin G)
- G6PC1 (glucose-6-phosphatase catalytic subunit 1)
- GPX4 (glutathione peroxidase 4)
- LTF (lactotransferrin)
- MMP2 (matrix metallopeptidase 2)
- MPO (myeloperoxidase)
- MYB (MYB proto-oncogene, transcription factor)
- NOL3 (nucleolar protein 3)
- PROC (protein C, inactivator of coagulation factors Va and VIIIa)

Transcription factor: CEBPE (CCAAT enhancer binding protein epsilon)
